# prothoracic leg taste bristle segmental tarsal chemosensory neuron

Organism: Drosophila melanogaster
Source: Alliance of Genome Resources curated wild-type expression

Segmental tarsal chemosensory neuron of the adult that innervates a prothoracic leg tarsal taste bristle, projects to the ventral part of the ipsilateral prothoracic leg neuropil, and does not ascend to the brain (Kwon et al., 2014, Thoma et al., 2016, Tsubouchi et al., 2017).

Genes expressed here (4):
- Gr5a (Gustatory receptor 5a): (adult stage, in situ reporter) PMID:26893070
- Gr61a (Gustatory receptor 61a): (adult stage, in situ reporter) PMID:26893070
- Gr64e (Gustatory receptor 64e): (adult stage, in situ reporter) PMID:26893070
- Gr64f (Gustatory receptor 64f): (adult stage, in situ reporter) PMID:26893070

Identifier: FBbt:00111621
Synonyms: prothoracic stGRN
Parent terms: is a leg taste bristle segmental tarsal chemosensory neuron; is a prothoracic leg taste bristle chemosensory neuron
